Charcot-Marie-Tooth disease type 2B
Mus musculus, Rat Genome Database disease ontology annotations

A Charcot-Marie-Tooth disease type 2 that has material basis in heterozygous mutation in the RAB7 gene on chromosome 3q21.

Identifier: DOID:0110159
Synonyms: Charcot-Marie-Tooth disease, autosomal dominant, type 2B; Charcot-Marie-Tooth disease, axonal, Type 2B; Charcot-Marie-Tooth disease, neuronal, Type 2B; Charcot-Marie-Tooth Neuropathy, Type 2B; CMT 2B; CMT2B
Parent terms: is a Charcot-Marie-Tooth disease type 2; is a autosomal dominant disease
Evidence codes: IAGP association of genotype and phenotype; ISO sequence orthology

Genes annotated directly (3):
- Septin9 (septin 9): ISO from ClinVar
- Rab7 (RAB7, member RAS oncogene family): IAGP from MouseDO; ISO from CTD; ISO from OMIM; 1 more
- Scn10a (sodium channel, voltage-gated, type X, alpha): ISO from ClinVar PMID:25741868
